mannosyltransferase activity
Dictyostelium discoideum, Gene Ontology annotations

Catalysis of the transfer of a mannosyl group to an acceptor molecule, typically another carbohydrate or a lipid.

Identifier: GO:0000030
Parent terms: is a hexosyltransferase activity
Child terms with annotated genes: alpha-1,6-mannosyltransferase activity (3); alpha-1,2-mannosyltransferase activity (4); alpha-1,3-mannosyltransferase activity (3); dolichyl-phosphate-mannose-protein mannosyltransferase activity (2); GPI mannosyltransferase activity (2); dolichyl-phosphate beta-D-mannosyltransferase activity (1); beta-1,4-mannosyltransferase activity (1); alpha-1,4-mannosyltransferase activity (1); GlcNAc(2)-PP-Dol mannosyltransferase activity (6)
Aspect: molecular function
Evidence codes: IBA biological aspect of ancestor; IEA electronic annotation; ISS sequence or structural similarity

Genes annotated directly (6):
- alg9 (dolichyl-phosphate-mannose alpha-1,2-mannosyltransferase): enables, ISS
- alg1 (hypothetical protein): enables, IEA; IBA
- DDB_G0279825 (hypothetical protein): enables, IEA
- DDB_G0293170 (hypothetical protein): enables, IBA
- pigM (DXD motif-containing protein): enables, IBA
- alg3 (dolichyl-phosphate-mannose alpha-1,3-mannosyltransferase): enables, IEA

Further genes annotated to more specific terms (8):
- alg11 (hypothetical protein)
- alg12 (dolichyl-phosphate-mannose alpha-1,6-mannosyltransferase)
- alg2 (hypothetical protein)
- DDB_G0275853 (transmembrane protein)
- DDB_G0280891 (phosphatidylinositol glycan, class V)
- dgtB (dolichol-phosphate-mannose synthase)
- pigB (dolichyl-phosphate-mannose alpha-1,6-mannosyltransferase)
- smp3 (hypothetical protein)
